Hoxc8 (homeobox C8)
Mus musculus, DoRothEA, low-confidence levels D and E

Confidence scale: A (highest, curated) to E (lowest, predicted from motifs or co-expression)

Confidence E, positive mode of regulation (21):
- CK137956 (cDNA sequence CK137956)
- Ctnna2 (catenin alpha 2)
- En1 (engrailed 1)
- Hoxa10 (homeobox A10)
- Hoxa11 (homeobox A11)
- Hoxa6 (homeobox A6)
- Hoxc10 (homeobox C10)
- Hoxc11 (homeobox C11)
- Hoxc13 (homeobox C13)
- Hoxc4 (homeobox C4)
- Hoxc6 (homeobox C6)
- Hoxc9 (homeobox C9)
- Krtap4-7 (keratin associated protein 4-7)
- L1cam (L1 cell adhesion molecule)
- Map4 (microtubule-associated protein 4)
- Prr9 (proline rich 9)
- Prrx1 (paired related homeobox 1)
- Slco6c1 (solute carrier organic anion transporter family, member 6c1)
- Slco6d1 (solute carrier organic anion transporter family, member 6d1)
- Smoc2 (SPARC related modular calcium binding 2)
- Tnfrsf11b (tumor necrosis factor receptor superfamily, member 11b (osteoprotegerin))
